Organism: Mus musculus
Source: MSigDB 2026.2.Mm, GO cellular component

Members (6):
- Babam2 (BRISC and BRCA1 A complex member 2)
- Shmt2 (serine hydroxymethyltransferase 2 (mitochondrial))
- Brcc3dc (BRCA1/BRCA2-containing complex, subunit 3, domain containing)
- Brcc3 (BRCA1/BRCA2-containing complex, subunit 3)
- Abraxas2 (BRISC complex subunit)
- Babam1 (BRISC and BRCA1 A complex member 1)

Gene set: GOCC_BRISC_COMPLEX
BRISC complex
Exact source: GO:0070552
